Organism: Schizosaccharomyces pombe
Source: Gene Ontology annotations
Aspect: biological process
Evidence codes: IC inferred by curator; IEA electronic annotation

Genes annotated directly (1):
- gto1 (alpha-glucosidase): involved in, IC; IEA

Genes annotated directly: involved in, IEA (11):
aah1, mal1, mel1, aah3, meu7, dcw1, gto2, agl1, mde5, dfg502, dfg501

Further genes annotated to more specific terms (51):
- gut2 (glycerol-3-phosphate dehydrogenase Gut2)
- eno102 (enolase)
- atg1803 (WD repeat-containing protein Atg1803)
- inv1 (external invertase, beta-fructofuranosidase Inv1)
- pyk1 (pyruvate kinase)
- atg1802 (phosphatidylinositol-3,5-bisphosphate binding protein Atg1802)
- exg1 (cell wall glucan 1,6-beta-glucosidase Exg1)
- ntp1 (alpha,alpha-trehalase Ntp1)
- adg3 (beta-glucosidase Adg3)
- xks1 (xylulose kinase)
- tms1 (hexitol dehydrogenase)
- pgm1 (phosphoglucomutase)
- atg2 (autophagy-associated protein Atg2)
- dhd1 (dihydrodiol dehydrogenase)
- SPOM_SPAC2F3.05C (xylose and arabinose reductase)
- atg1801 (WD repeat-containing protein Atg1801)
- exg2 (glucan glucosidase exg2)
- gal1 (galactokinase Gal1)
- SPOM_SPBC28F2.05C (xylose and arabinose reductase)
- SPOM_SPAC26F1.07 (NADPH-dependent aldo-keto reductase)
- hxk2 (hexokinase 2)
- rbk1 (ribokinase)
- eng1 (cell septum surface endo-1,3-beta-glucanase Eng1)
- exg3 (cell wall glucan 1,3-beta-glucosidase Exg3)
- eng2 (endo-1,3(4)-beta-glucanase)
- fba1 (fructose-bisphosphate aldolase Fba1)
- inv2 (beta-fructofuranosidase)
- atg12 (autophagy-associated ubiquitin-like modifier Atg12)
- tdh1 (glyceraldehyde-3-phosphate dehydrogenase Tdh1)
- dak1 (dihydroxyacetone kinase Dak1)
- ams1 (alpha-mannosidase)
- gal7 (galactose-1-phosphate uridylyltransferase Gal7)
- eno101 (enolase)
- dak2 (dihydroxyacetone kinase Dak2)
- SPOM_SPAP32A8.02 (xylose and arabinose reductase)
- atg3 (autophagy-associated protein Atg3)
- agn1 (cell wall glucan endo-1,3-alpha-glucosidase Agn1)
- gal10 (UDP-glucose 4-epimerase/aldose 1-epimerase Gal10)
- pgi1 (glucose-6-phosphate isomerase)
- crr1 (glycosyl hydrolase family Crr1)
- gpd3 (glyceraldehyde 3-phosphate dehydrogenase Gpd3)
- psu2 (beta-glucosidase Psu2)
- gpm1 (phosphoglycerate mutase Gpm1)
- pgk1 (phosphoglycerate kinase Pgk1)
- psu1 (beta-glucosidase Psu1)
- gld1 (glycerol dehydrogenase Gld1)
- meu17 (glucan-alpha-1,4-glucosidase)
- hxk1 (hexokinase 1)
- pfk1 (6-phosphofructokinase)
- tpi1 (triose-phosphate isomerase Tpi1)
- SPOM_SPBC1683.04 (glycosyl hydrolase family 3)

GO term: carbohydrate catabolic process
The chemical reactions and pathways resulting in the breakdown of carbohydrates, any of a group of organic compounds based of the general formula Cx(H2O)y.
Identifier: GO:0016052
Synonyms: carbohydrate breakdown; carbohydrate catabolism; carbohydrate degradation; catabolic carbohydrate metabolic process; catabolic carbohydrate metabolism
Parent terms: is a carbohydrate metabolic process; is a catabolic process
Child terms with annotated genes: polysaccharide catabolic process (20); glycolytic process (13); oligosaccharide catabolic process (8); alditol catabolic process (5); monosaccharide catabolic process (24)
